# SPARC

Organism: Homo sapiens
Source: miEAA, miRTarBase mature

microRNAs (19):
hsa-miR-10a-5p, hsa-miR-29a-5p, hsa-miR-7855-5p, hsa-miR-2681-3p, hsa-miR-4693-3p, hsa-miR-646, hsa-miR-675-3p, hsa-miR-29b-3p, hsa-miR-4710, hsa-miR-297, hsa-miR-591, hsa-miR-433-5p, hsa-miR-432-5p, hsa-miR-211-5p, hsa-miR-3149, hsa-miR-767-5p, hsa-miR-192-5p, hsa-miR-29c-3p, hsa-miR-29a-3p
